Organism: Homo sapiens
Source: Enrichr library GeDiPNet 2023
Set type: genes associated with a disease
Resource: http://gedipnet.bicnirrh.res.in/

Genes (9):
CIC, DTX1, GDNF, GFOD3P, HES1, HEY1, IDH1, IDH2, POT1

Gene list: Oligodendroglioma
